Organism: Bos taurus
Source: Gene Ontology annotations
Aspect: molecular function
Evidence codes: IBA biological aspect of ancestor; IEA electronic annotation

Genes annotated directly (1):
- MYL3 (myosin light chain 3): enables, IBA

Genes annotated directly: enables, IEA (80):
- MYO18B (myosin XVIIIB)
- MYO1G (myosin IG)
- MYH1 (myosin heavy chain 1)
- KIF18A (kinesin family member 18A)
- KIF15 (kinesin family member 15)
- MYH7B (myosin heavy chain 7B)
- MYO5A (myosin VA)
- KIF1A (kinesin family member 1A)
- MYH3 (myosin heavy chain 3)
- KIF26A (kinesin family member 26A)
- KIF5B (kinesin family member 5B)
- KIF21B (kinesin family member 21B)
- KIF18B (kinesin family member 18B)
- KIF2B (kinesin family member 2B)
- KIF21A (kinesin family member 21A)
- MYO1B (myosin IB)
- KIF20B (kinesin family member 20B)
- MYO1H (myosin IH)
- MYH14 (myosin heavy chain 14)
- MYH7 (myosin heavy chain 7)
- MYH4 (myosin heavy chain 4)
- MYH15 (myosin heavy chain 15)
- KIF6 (kinesin family member 6)
- GPR88 (G protein-coupled receptor 88)
- KIF16B (kinesin family member 16B)
- KIF28 (kinesin family member 28)
- MYH10 (myosin heavy chain 10)
- KIF25 (kinesin family member 25)
- STARD9 (StAR related lipid transfer domain containing 9)
- MYH9 (myosin heavy chain 9)
- MYO3A (myosin IIIA)
- KIFC1 (kinesin family member C1)
- MYO1F (myosin IF)
- KIF7 (kinesin family member 7)
- KIF11 (kinesin family member 11)
- MYO10 (myosin X)
- KIF3A (kinesin family member 3A)
- MYO7B (myosin VIIB)
- KIF9 (kinesin family member 9)
- MYO18A (myosin XVIIIA)
- MYO9B (myosin IXB)
- KIF14 (kinesin family member 14)
- MYO16 (myosin XVI)
- MYO3B (myosin IIIB)
- KIF23 (kinesin family member 23)
- CENPE (centromere protein E)
- MYO1C (myosin IC)
- KIF19 (kinesin family member 19)
- KIF1B (kinesin family member 1B)
- MYO1E (myosin IE)
- MYH11 (myosin heavy chain 11)
- KIF27 (kinesin family member 27)
- MYO5C (myosin VC)
- KIF17 (kinesin family member 17)
- MYO7A (myosin VIIA)
- KIF13B (kinesin family member 13B)
- MYO5B (myosin VB)
- MYH2 (myosin heavy chain 2)
- KIF2A (kinesin family member 2A)
- KIFC2 (kinesin family member C2)
- KIF1C (kinesin family member 1C)
- MYH8 (myosin heavy chain 8)
- MYO19 (myosin XIX)
- MYO1A (myosin IA)
- KIF5A (kinesin family member 5A)
- MYH13 (myosin heavy chain 13)
- MYO6 (myosin VI)
- KIFC3 (kinesin family member C3)
- KIF26B (kinesin family member 26B)
- MYO1D (myosin ID)
- F1N4G9
- KIF24 (kinesin family member 24)
- MYO9A (myosin IXA)
- KIF4A (kinesin family member 4A)
- KIF12 (kinesin family member 12)
- KIF3B (kinesin family member 3B)
- MYH6 (myosin heavy chain 6)
- KIF2C (kinesin family member 2C)
- KIF13A (kinesin family member 13A)
- KIF5C (kinesin family member 5C)

Further genes annotated to more specific terms (20):
DNAH1, DNAH11, DNAH12, DNAH14, DNAH2, DNAH3, DNAH5, DNAH6, DNAH7, DNAH8, DNAH9, DNAI2, DYNC1H1, DYNC2H1, KIF20A, KIF22, KIF3C, MYL1, MYL12A, MYL6

GO term: cytoskeletal motor activity
Generation of force resulting in movement, for example along a microfilament or microtubule, or in torque resulting in membrane scission or rotation of a flagellum. The energy required is obtained either from the hydrolysis of a nucleoside triphosphate or by an electrochemical proton gradient (proton-motive force).
Identifier: GO:0003774
Parent terms: is a molecular_function
Child terms with annotated genes: microfilament motor activity (24); microtubule motor activity (59)
